Organism: Mus musculus
Source: miEAA, NPInter mature

microRNAs (7):
mmu-miR-140-3p, mmu-miR-365-3p, mmu-miR-207, mmu-miR-9-3p, mmu-miR-1956, mmu-miR-1949, mmu-miR-22-3p

microRNA set: Cldn5
